PMC2788154__F1
Homo sapiens, Harmonizome dataset PFOCR Pathway Figure Associations 2023

Signaling pathways that lead from activated KIT and aggregated FcERI to mast cell responses (Pathway Figure Optical Character Recognition, )

Study: PMC2788154
Link: https://pfocr.wikipathways.org/figures/PMC2788154__F1.html
Set type: pathway

Genes (14):
- KIT (KIT proto-oncogene, receptor tyrosine kinase)
- GAB2 (GRB2 associated binding protein 2)
- LYN (LYN proto-oncogene, Src family tyrosine kinase)
- FYN (FYN proto-oncogene, Src family tyrosine kinase)
- LAT (linker for activation of T cells)
- STAT1 (signal transducer and activator of transcription 1)
- SRC (SRC proto-oncogene, non-receptor tyrosine kinase)
- GRB2 (growth factor receptor bound protein 2)
- JAK2 (Janus kinase 2)
- BTK (Bruton tyrosine kinase)
- SYK (spleen associated tyrosine kinase)
- STAT3 (signal transducer and activator of transcription 3)
- VAV1 (vav guanine nucleotide exchange factor 1)
- LAT2 (linker for activation of T cells family member 2)
